Huntington's disease
Rattus norvegicus, Alliance of Genome Resources disease annotations

A neurodegenerative disease that has material basis in autosomal dominant inheritance and is characterized by unwanted choreatic movements, behavioral and psychiatric disturbances and dementia and has material basis in expansion of CAG triplet repeats (glutamine) resulting in neuron degeneration affecting muscle coordination, cognitive abilities.

Identifier: DOID:12858
Synonyms: HD; Huntington's chorea; Huntington chorea; Huntington Chronic Progressive Hereditary Chorea; Huntington disease; juvenile Huntington disease
Parent terms: is a choreatic disease; is a dementia; is a cognitive disorder; is a basal ganglia disease; is a Nervous System Heredodegenerative Disorders
Child terms with annotated genes: Huntington's disease-like 1 (1)
Evidence codes: IDA direct assay; IEA electronic annotation; IEP expression pattern; IMP mutant phenotype

Associated genes (139):
- Il6 (interleukin 6): implicated via orthology, IEA based on IL6 (Hsa)
- Ppp1r9a (protein phosphatase 1, regulatory subunit 9A): marker via orthology, IEA based on PPP1R9A (Hsa)
- Optn (optineurin): marker via orthology, IEA based on OPTN (Hsa)
- Igf1 (insulin-like growth factor 1): implicated via orthology, IEA based on IGF1 (Hsa)
- Map2 (microtubule-associated protein 2): marker via orthology, IEA based on MAP2 (Hsa)
- Haao (3-hydroxyanthranilate 3,4-dioxygenase): implicated, IDA PMID:2527078
- Faslg (Fas ligand): marker via orthology, IEA based on FASLG (Hsa)
- Agtr1a (angiotensin II receptor, type 1a): marker via orthology, IEA based on AGTR1 (Hsa)
- Cycs (cytochrome c, somatic): marker via orthology, IEA based on CYCS (Hsa)
- Fkbp2 (FKBP prolyl isomerase 2): implicated via orthology, IEA based on FPR2 (Sce)
- Drd1 (dopamine receptor D1): marker, IEP PMID:18815258
- Tbp (TATA box binding protein): marker via orthology, IEA based on TBP (Hsa)
- Hnmt (histamine N-methyltransferase): marker via orthology, IEA based on HNMT (Hsa)
- Casp9 (caspase 9): marker via orthology, IEA based on CASP9 (Hsa)
- Htt (huntingtin): implicated, IMP PMID:22731249; IMP PMID:12620967 | implicated via orthology, IEA based on HTT (Hsa); IEA based on HTT (Hsa), Htt (Mmu), htt (Dme), htt (Dre) | marker via orthology, IEA based on HTT (Hsa)
- Cntf (ciliary neurotrophic factor): implicated via orthology, IEA based on CNTF (Hsa) | implicated, IDA PMID:12040055
- Crebbp (CREB binding lysine acetyltransferase): marker via orthology, IEA based on CREBBP (Hsa)
- Gja1 (gap junction protein, alpha 1): marker via orthology, IEA based on GJA1 (Hsa)
- Pls3 (plastin 3): implicated via orthology, IEA based on SAC6 (Sce)
- Dusp1 (dual specificity phosphatase 1): implicated, IMP PMID:23392662
- Hspa4l (heat shock protein family A (Hsp70) member 4 like): implicated via orthology, IEA based on HSPA4L (Hsa)
- Itpr1 (inositol 1,4,5-trisphosphate receptor, type 1): marker, IEP PMID:9761455
- Ppargc1a (PPARG coactivator 1 alpha): marker via orthology, IEA based on PPARGC1A (Hsa) | implicated, IDA PMID:21493629 | implicated via orthology, IEA based on PPARGC1A (Hsa) | marker, IEP PMID:22813864
- Mmp9 (matrix metallopeptidase 9): marker, IEP PMID:21175737
- Casp3 (caspase 3): marker via orthology, IEA based on CASP3 (Hsa)
- Atf1 (activating transcription factor 1): implicated via orthology, IEA based on CrebB (Dme)
- Pacsin3 (protein kinase C and casein kinase substrate in neurons 3): implicated via orthology, IEA based on sdpn-1 (Cel)
- Ngfr (nerve growth factor receptor): marker via orthology, IEA based on NGFR (Hsa)
- Pls1 (plastin 1): implicated via orthology, IEA based on SAC6 (Sce)
- Dnajb1 (DnaJ heat shock protein family (Hsp40) member B1): implicated via orthology, IEA based on DNAJB1 (Hsa), DnaJ-1 (Dme)
- Capn9 (calpain 9): implicated via orthology, IEA based on CalpA (Dme)
- Pacsin2 (protein kinase C and casein kinase substrate in neurons 2): implicated via orthology, IEA based on sdpn-1 (Cel)
- Hpca (hippocalcin): marker via orthology, IEA based on HPCA (Hsa)
- Parp1 (poly (ADP-ribose) polymerase 1): marker via orthology, IEA based on PARP1 (Hsa)
- Prkaa1 (protein kinase AMP-activated catalytic subunit alpha 1): implicated via orthology, IEA based on PRKAA1 (Hsa)
- Setdb1 (SET domain bifurcated histone lysine methyltransferase 1): marker via orthology, IEA based on SETDB1 (Hsa)
- Npy (neuropeptide Y): marker, IEP PMID:1710657 | implicated via orthology, IEA based on NPY (Hsa)
- Bax (BCL2 associated X, apoptosis regulator): marker, IEP PMID:18938217; IEP PMID:11299004
- Nrf1 (nuclear respiratory factor 1): implicated via orthology, IEA based on NRF1 (Hsa)
- Apoa4 (apolipoprotein A4): marker via orthology, IEA based on APOA4 (Hsa)
- mt-Co2 (cytochrome c oxidase II, mitochondrial): marker via orthology, IEA based on MT-CO2 (Hsa)
- Nog (noggin): implicated via orthology, IEA based on NOG (Hsa)
- Dnajb4 (DnaJ heat shock protein family (Hsp40) member B4): implicated via orthology, IEA based on DnaJ-1 (Dme)
- Hspa8-ps23 (heat shock protein family A (Hsp70) member 8, pseudogene 23): implicated via orthology, IEA based on Hsc70-4 (Dme)
- Prkn (parkin RBR E3 ubiquitin protein ligase): implicated via orthology, IEA based on park (Dme)
- Syne3 (spectrin repeat containing, nuclear envelope family member 3): marker via orthology, IEA based on SYNE3 (Hsa)
- Hspa1l (heat shock protein family A (Hsp70) member 1 like): implicated via orthology, IEA based on Hsc70-4 (Dme)
- Mfn2 (mitofusin 2): implicated via orthology, IEA based on Marf (Dme)
- Mbp (myelin basic protein): marker, IEP PMID:21906685
- Hspa8 (heat shock protein family A (Hsp70) member 8): implicated via orthology, IEA based on Hsc70-4 (Dme)
- Atf2 (activating transcription factor 2): marker via orthology, IEA based on ATF2 (Hsa)
- Hspa1a (heat shock protein family A (Hsp70) member 1A): implicated via orthology, IEA based on Hsc70-4 (Dme)
- Hsc70-ps1 (heat shock cognate protein 70, pseudogene 1): implicated via orthology, IEA based on Hsc70-4 (Dme)
- Capn11 (calpain 11): implicated via orthology, IEA based on CalpA (Dme)
- Hsf1 (heat shock transcription factor 1): implicated via orthology, IEA based on HSF1 (Hsa)
- Gpx1 (glutathione peroxidase 1): marker via orthology, IEA based on GPX1 (Hsa)
- Capn8 (calpain 8): implicated via orthology, IEA based on CalpA (Dme)
- Psmb9 (proteasome 20S subunit beta 9): marker via orthology, IEA based on PSMB9 (Hsa)
- Git1 (GIT ArfGAP 1): marker via orthology, IEA based on GIT1 (Hsa)
- Pacsin1 (protein kinase C and casein kinase substrate in neurons 1): implicated via orthology, IEA based on sdpn-1 (Cel)
- Wipi1 (WD repeat domain, phosphoinositide interacting 1): implicated via orthology, IEA based on atg-18 (Cel)
- Lcp1 (lymphocyte cytosolic protein 1): implicated via orthology, IEA based on SAC6 (Sce)
- Cycsl2 (cytochrome c, somatic like 2): marker via orthology, IEA based on CYCS (Hsa)
- Crem (cAMP responsive element modulator): implicated via orthology, IEA based on CrebB (Dme)
- Lep (leptin): marker, IEP PMID:19573560
- Vdac1 (voltage-dependent anion channel 1): implicated via orthology, IEA based on porin (Dme)
- Kdm5c (lysine demethylase 5C): marker via orthology, IEA based on KDM5C (Hsa)
- Gpx6 (glutathione peroxidase 6): marker via orthology, IEA based on GPX6 (Hsa)
- Capn3 (calpain 3): implicated via orthology, IEA based on CalpA (Dme)
- Wipi2 (WD repeat domain, phosphoinositide interacting 2): implicated via orthology, IEA based on atg-18 (Cel)
- Npy2r (neuropeptide Y receptor Y2): implicated via orthology, IEA based on NPY2R (Hsa)
- Elk1 (ETS transcription factor ELK1): marker via orthology, IEA based on ELK1 (Hsa)
- Abat (4-aminobutyrate aminotransferase): implicated via orthology, IEA based on ABAT (Hsa) | implicated, IMP PMID:152600
- Trip10 (thyroid hormone receptor interactor 10): marker via orthology, IEA based on TRIP10 (Hsa)
- Gss (glutathione synthetase): implicated via orthology, IEA based on GSH2 (Sce)
- Dnajb12 (DnaJ heat shock protein family (Hsp40) member B12): implicated via orthology, IEA based on HLJ1 (Sce)
- Ybx1-ps20 (Y box binding protein 1, pseudogene 20): implicated via orthology, IEA based on cey-2 (Cel), cey-3 (Cel)
- Timp2 (TIMP metallopeptidase inhibitor 2): marker via orthology, IEA based on TIMP2 (Hsa)
- Pcp4 (Purkinje cell protein 4): marker via orthology, IEA based on PCP4 (Hsa)
- Glul (glutamate-ammonia ligase): implicated via orthology, IEA based on GLUL (Hsa)
- F2 (coagulation factor II, thrombin): marker via orthology, IEA based on F2 (Hsa)
- Capn2 (calpain 2): implicated via orthology, IEA based on CalpA (Dme)
- Hspa2 (heat shock protein family A (Hsp70) member 2): implicated via orthology, IEA based on Hsc70-4 (Dme)
- Mtnr1a (melatonin receptor 1A): marker via orthology, IEA based on MTNR1A (Hsa)
- Hsph1 (heat shock protein family H (Hsp110) member 1): implicated via orthology, IEA based on Hsp110 (Dme)
- Creb1 (cAMP responsive element binding protein 1): marker, IEP PMID:16420411 | implicated via orthology, IEA based on CrebB (Dme)
- Gsr (glutathione-disulfide reductase): marker, IEP PMID:11490092
- Cat (catalase): marker, IEP PMID:19445928
- Ache (acetylcholinesterase): marker via orthology, IEA based on ACHE (Hsa)
- Sirt1 (sirtuin 1): marker via orthology, IEA based on SIRT1 (Hsa)
- Cnr2 (cannabinoid receptor 2): implicated, IDA PMID:19115380
- Map3k5 (mitogen-activated protein kinase kinase kinase 5): implicated via orthology, IEA based on MAP3K5 (Hsa)
- Sin3a (SIN3 transcription regulator family member A): marker via orthology, IEA based on SIN3A (Hsa)
- Grin2b (glutamate ionotropic receptor NMDA type subunit 2B): implicated via orthology, IEA based on GRIN2B (Hsa)
- Ptgs2 (prostaglandin-endoperoxide synthase 2): implicated, IMP PMID:21362433
- Ybx1-ps24 (Y box binding protein 1, pseudogene 24): implicated via orthology, IEA based on cey-2 (Cel), cey-3 (Cel)
- Zdhhc17 (zDHHC palmitoyltransferase 17): implicated via orthology, IEA based on Zdhhc17 (Mmu)
- Srsf6 (serine and arginine rich splicing factor 6): marker via orthology, IEA based on SRSF6 (Hsa)
- Grin2a (glutamate ionotropic receptor NMDA type subunit 2A): implicated via orthology, IEA based on GRIN2A (Hsa)
- Slc1a2 (solute carrier family 1 member 2): marker via orthology, IEA based on SLC1A2 (Hsa)
- Tug1 (taurine up-regulated 1): marker via orthology, IEA based on TUG1 (Hsa)
- Slc18a3 (solute carrier family 18 member A3): marker via orthology, IEA based on SLC18A3 (Hsa)
- Casp8 (caspase 8): marker via orthology, IEA based on CASP8 (Hsa)
- mt-Nd3 (NADH dehydrogenase 3, mitochondrial): implicated, IMP PMID:20480544
- Eif2ak2 (eukaryotic translation initiation factor 2-alpha kinase 2): implicated via orthology, IEA based on EIF2AK2 (Hsa)
- Pde9a (phosphodiesterase 9A): implicated, IMP PMID:25315303
- Hap1 (huntingtin-associated protein 1): implicated via orthology, IEA based on HAP1 (Hsa); IEA based on HAP1 (Hsa), Hap1 (Mmu)
- Agtr1b (angiotensin II receptor, type 1b): marker via orthology, IEA based on AGTR1 (Hsa)
- Grik2 (glutamate ionotropic receptor kainate type subunit 2): implicated via orthology, IEA based on GRIK2 (Hsa)
- Hspa4 (heat shock protein family A (Hsp70) member 4): implicated via orthology, IEA based on Hsp110 (Dme)
- Ucp2 (uncoupling protein 2): marker via orthology, IEA based on UCP2 (Hsa)
- Capn12 (calpain 12): implicated via orthology, IEA based on CalpA (Dme)
- Ncor1 (nuclear receptor co-repressor 1): marker via orthology, IEA based on NCOR1 (Hsa)
- Bche (butyrylcholinesterase): marker via orthology, IEA based on BCHE (Hsa)
- Dnajb5 (DnaJ heat shock protein family (Hsp40) member B5): implicated via orthology, IEA based on DnaJ-1 (Dme)
- Nfe2l2 (NFE2 like bZIP transcription factor 2): marker, IEP PMID:24008671
- Hspa1b (heat shock protein family A (Hsp70) member 1B): implicated via orthology, IEA based on Hsc70-4 (Dme)
- Dnajb14 (DnaJ heat shock protein family (Hsp40) member B14): implicated via orthology, IEA based on HLJ1 (Sce)
- Vdac3 (voltage-dependent anion channel 3): implicated via orthology, IEA based on porin (Dme)
- Il6r (interleukin 6 receptor): implicated via orthology, IEA based on IL6R (Hsa)
- Vdac2 (voltage-dependent anion channel 2): implicated via orthology, IEA based on porin (Dme)
- Ppard (peroxisome proliferator-activated receptor delta): implicated via orthology, IEA based on Ppard (Mmu)
- E2f1 (E2F transcription factor 1): marker via orthology, IEA based on E2F1 (Hsa) | marker, IEP PMID:18768156
- Ybx1 (Y box binding protein 1): implicated via orthology, IEA based on cey-2 (Cel), cey-3 (Cel)
- Ybx1l1 (Y box binding protein 1 like 1): implicated via orthology, IEA based on cey-2 (Cel), cey-3 (Cel)
- Zdhhc13 (zDHHC palmitoyltransferase 13): implicated via orthology, IEA based on Zdhhc13 (Mmu)
- Capn1 (calpain 1): implicated via orthology, IEA based on CalpA (Dme)
- Bcl2 (BCL2, apoptosis regulator): marker, IEP PMID:11299004
- Cycs-ps9 (cytochrome c, somatic, pseudogene 9): marker via orthology, IEA based on CYCS (Hsa)
- Ppp1r1b (protein phosphatase 1, regulatory (inhibitor) subunit 1B): marker, IEP PMID:18502785
- Tfam (transcription factor A, mitochondrial): implicated via orthology, IEA based on TFAM (Hsa)
- Bdnf (brain-derived neurotrophic factor): marker via orthology, IEA based on BDNF (Hsa)
- Fas (Fas cell surface death receptor): marker via orthology, IEA based on FAS (Hsa)
- Meg3 (maternally expressed 3): marker via orthology, IEA based on MEG3 (Hsa)
- Rrs1 (regulator of ribosome synthesis 1): implicated via orthology, IEA based on RRS1 (Sce)
- Foxp1 (forkhead box P1): marker via orthology, IEA based on FOXP1 (Hsa)
- Qprt (quinolinate phosphoribosyltransferase): implicated, IDA PMID:2527078
- Mfn1 (mitofusin 1): implicated via orthology, IEA based on Marf (Dme)
- Ctsh (cathepsin H): marker via orthology, IEA based on CTSH (Hsa)

Further genes annotated to more specific terms (1):
- Prnp (prion protein)
